Disease: invasive aspergillosis
Species: Xenopus tropicalis
Database: Alliance of Genome Resources disease annotations
Description: An aspergillosis that is a serious fungal infection of the lung with pneumonia caused by Aspergillus, which spreads to other parts of the body through bloodstream in patients with acute leukemia and recipients of tissue transplants. Clinical symptoms include pulmonary nodules and hemorrhage.
Identifier: DOID:0050073
Synonyms: Allergic Bronchopulmonary Mycoses; Allergic Bronchopulmonary Mycosis; Aspergilloses, Lung; Bronchopulmonary Aspergillose; Bronchopulmonary Aspergilloses; Bronchopulmonary Aspergillosis
Parent terms: is a aspergillosis; is a Invasive Fungal Infections
Child terms with annotated genes: pulmonary aspergilloma (1); allergic bronchopulmonary aspergillosis (5)
Evidence codes: IEA electronic annotation

Associated genes (20):
- vegfb (vascular endothelial growth factor B): implicated via orthology, IEA based on VEGFA (Hsa)
- bpi5 (bactericidal permeability increasing protein 5): marker via orthology, IEA based on BPI (Hsa)
- cxcl2 (C-X-C motif chemokine ligand 2): marker via orthology, IEA based on CXCL8 (Hsa)
- cxcr3.2 (C-X-C motif chemokine receptor 3 gene 2): marker via orthology, IEA based on CXCR3 (Hsa)
- clec4ml (C-type lectin domain family 4 member M like): implicated via orthology, IEA based on CD209 (Hsa)
- mbl2 (mannose binding lectin 2): implicated via orthology, IEA based on MBL2 (Hsa)
- cxcl8a.2 (C-X-C motif chemokine ligand 8a gene 2): marker via orthology, IEA based on CXCL8 (Hsa)
- fgf2 (fibroblast growth factor 2): implicated via orthology, IEA based on FGF2 (Hsa)
- bpil (bactericidal permeability increasing protein like): marker via orthology, IEA based on LBP (Hsa)
- il1b (interleukin 1 beta): implicated via orthology, IEA based on IL1B (Hsa)
- itih4 (inter-alpha-trypsin inhibitor heavy chain family member 4): marker via orthology, IEA based on Itih4 (Rno)
- dennd1b (DENN/MADD domain containing 1B): implicated via orthology, IEA based on DENND1B (Hsa)
- ptx3 (pentraxin 3): marker via orthology, IEA based on PTX3 (Hsa) | implicated via orthology, IEA based on PTX3 (Hsa)
- vegfa (vascular endothelial growth factor A): implicated via orthology, IEA based on VEGFA (Hsa)
- bpi (bactericidal permeability increasing protein (provisional)): marker via orthology, IEA based on BPI (Hsa)
- XB5763442 (provisional ortholog of chitinase acidic): marker via orthology, IEA based on Chia (Rno)
- cxcl8b.2 (C-X-C motif chemokine ligand 8b gene 2): marker via orthology, IEA based on CXCL8 (Hsa)
- LOC105946938 (interleukin-1 beta-like): implicated via orthology, IEA based on IL1B (Hsa)
- plat (plasminogen activator, tissue): implicated via orthology, IEA based on PLAT (Hsa)
- cxcl8a (C-X-C motif chemokine ligand 8a gene 1): marker via orthology, IEA based on CXCL8 (Hsa)

Further genes annotated to more specific terms (4):
- cftr (cystic fibrosis transmembrane conductance regulator)
- mhc2-dab (major histocompatibility complex, class II, DA beta)
- tlr9 (toll like receptor 9)
- tnfrsf1a (TNF receptor superfamily member 1A)
